Organism: Homo sapiens
Source: miEAA, NPInter mature

microRNAs (56):
- hsa-miR-1290
- hsa-miR-195-3p
- hsa-miR-1305
- hsa-miR-615-3p
- hsa-miR-15a-3p
- hsa-miR-2054
- hsa-miR-302e
- hsa-miR-491-3p
- hsa-miR-520d-5p
- hsa-miR-520c-3p
- hsa-miR-877-3p
- hsa-miR-1202
- hsa-miR-15b-3p
- hsa-miR-130b-3p
- hsa-miR-301b-3p
- hsa-miR-1270
- hsa-miR-520b-3p
- hsa-miR-497-3p
- hsa-miR-302b-3p
- hsa-miR-7-1-3p
- hsa-miR-188-3p
- hsa-miR-380-3p
- hsa-miR-302a-3p
- hsa-miR-152-3p
- hsa-miR-1322
- hsa-miR-372-3p
- hsa-miR-1262
- hsa-miR-518c-3p
- hsa-miR-548x-3p
- hsa-miR-2114-3p
- hsa-miR-146b-3p
- hsa-miR-620
- hsa-miR-618
- hsa-miR-3192-5p
- hsa-miR-1248
- hsa-miR-4295
- hsa-miR-520a-5p
- hsa-miR-454-3p
- hsa-miR-518f-3p
- hsa-miR-7-2-3p
- hsa-miR-184
- hsa-miR-129-2-3p
- hsa-miR-373-3p
- hsa-miR-1257
- hsa-miR-130a-3p
- hsa-miR-146a-3p
- hsa-miR-16-1-3p
- hsa-miR-424-3p
- hsa-miR-520e-3p
- hsa-miR-3666
- hsa-miR-302d-3p
- hsa-miR-3163
- hsa-miR-301a-3p
- hsa-miR-19b-1-5p
- hsa-miR-4264
- hsa-miR-299-3p

microRNA set: SDHC
